Prenatal Exposure Delayed Effects
Homo sapiens, Harmonizome dataset HuGE Navigator Gene-Phenotype Associations

Set type: phenotype
Association: gene-phenotype associations by automated GWAS curation
Measurement: genetic association by text-mining

Genes (78):
ABCA4, ABCB1, ACP1, ADGRL3, ADH1B, ADH1C, ADRB2, ANKK1, APOE, AR, BDNF, BMP4, CD14, CHRNA3, CHRNA4, CHRNA6, CLSTN2, COMT, CTLA4, CXCL8, CYP17A1, CYP1A1, CYP1A2, CYP1B1, CYP2E1,
DCDC2, DNAAF4, DRD2, DRD4, EPHX1, ESR2, F5, GSTM1, GSTM2, GSTM3, GSTM4, GSTM5, GSTO2, GSTP1, GSTT1, GSTT2, HLA-DRB1, HLA-G, IL13, IL1RN, IL4, IL4R, IRF6, KIAA0319, LIN28B,
MAOA, MBL2, MN1, MTHFR, NAT2, NFE2L2, NNMT, NQO1, NR3C1, OPRM1, PON1, PPARG, ROBO1, RUNX1, RUNX2, RUNX3, SIRT1, SLC6A3, SLC6A4, SPINK5, TGFA, TGFB1, TGFB3, TNF, TPH1,
TPH2, VDR, WWC1
